mRNA methylation (GO:0080009)
Drosophila melanogaster, FlyEnrichr library GO Biological Process GeneRIF Predicted zscore

Set type: genes predicted for the term from their co-expression with genes already linked to it

Genes (13):
Iswi, BubR1, cos, pds5, pav, emb, Nup154, sti, Klp61F, ball, scra, BoYb, Bap170
